Organism: Candida albicans SC5314
Source: Gene Ontology annotations
Aspect: molecular function
Evidence codes: IBA biological aspect of ancestor; IEA electronic annotation; IMP mutant phenotype; ISS sequence or structural similarity

Genes annotated directly (7):
- PLB3 (lysophospholipase): enables, IEA
- CAALFM_C203140CA (putative carboxylic ester hydrolase): enables, IBA
- PLB4.5 (Plb4.5p): enables, IEA
- ATG15 (triglyceride lipase): enables, IBA
- DOA1 (Doa1p): enables, IMP PMID:17379712
- CAALFM_C400950CA (bifunctional triglyceride lipase/lysophosphatidylethanolamine acyltransferase): enables, ISS PMID:12419804
- SPO1 (putative carboxylic ester hydrolase): enables, IEA

Further genes annotated to more specific terms (16):
CAALFM_C600490WA CAALFM_C402170CA PLD1 CAALFM_C100470CA CAALFM_C602420WA FGR22 CAALFM_CR08300CA PLC2 C3_03130C_A CAALFM_C204830WA CAALFM_C704090CA PLB2 PLB1 CAALFM_C208690CA PLB5 PLC1

GO term: glycerophospholipase activity
Catalysis of the hydrolysis of a glycerophospholipid.
Identifier: GO:0004620
Synonyms: glycerophospholipid hydrolase activity
Parent terms: is a phospholipase activity
Child terms with annotated genes: A2-type glycerophospholipase activity (10); C-type glycerophospholipase activity (4); D-type glycerophospholipase activity (2); A1-type glycerophospholipase activity (5)
